# cytosine deaminase activity

Organism: Candida tropicalis MYA-3404
Source: Gene Ontology annotations
Aspect: molecular function
Evidence codes: IEA electronic annotation

Catalysis of the reaction: cytosine + H2O = uracil + NH4+.

Genes annotated directly (1):
- FCA1 (cytosine deaminase): enables, IEA

Identifier: GO:0004131
Parent terms: is a hydrolase activity, acting on carbon-nitrogen (but not peptide) bonds, in cyclic amidines; is a deaminase activity
